# programmed cell death involved in cell development

Organism: Canis lupus familiaris
Source: Gene Ontology annotations
Aspect: biological process
Evidence codes: IBA biological aspect of ancestor; IEA electronic annotation

The activation of endogenous cellular processes that result in the death of a cell as part of its development.

Genes annotated directly (1):
- DNASE1L3 (deoxyribonuclease 1L3): involved in, IBA; IEA

Identifier: GO:0010623
Parent terms: is a programmed cell death; is a cellular developmental process; part of cell development
